Gene set: benazepril
Species: Homo sapiens
Database: Harmonizome dataset CTD Gene-Chemical Interactions
Description: A benzazepine that has formula C24H28N2O5. (Chemical Entities of Biological Interest Ontology, CHEBI_3011)
Link: http://ctdbase.org/detail.go?type=chem&acc=C044946
Set type: chemical
Association: gene-chemical associations by manual literature curation
Measurement: association by literature curation

Genes (48):
- BAX (BCL2 associated X, apoptosis regulator)
- PRCP (prolylcarboxypeptidase)
- VCAM1 (vascular cell adhesion molecule 1)
- CCL5 (C-C motif chemokine ligand 5)
- SERPINE1 (serpin family E member 1)
- TNF (tumor necrosis factor)
- CCL3 (C-C motif chemokine ligand 3)
- AGT (angiotensinogen)
- SLC15A2 (solute carrier family 15 member 2)
- MTHFR (methylenetetrahydrofolate reductase)
- ACE2 (angiotensin converting enzyme 2)
- BDKRB2 (bradykinin receptor B2)
- SOD1 (superoxide dismutase 1)
- ACE (angiotensin I converting enzyme)
- FASLG (Fas ligand)
- MMP2 (matrix metallopeptidase 2)
- KNG1 (kininogen 1)
- VEGFA (vascular endothelial growth factor A)
- TGFBR1 (transforming growth factor beta receptor 1)
- SLC15A1 (solute carrier family 15 member 1)
- TIMP2 (TIMP metallopeptidase inhibitor 2)
- CCL2 (C-C motif chemokine ligand 2)
- ACTA2 (actin alpha 2, smooth muscle)
- NOS2 (nitric oxide synthase 2)
- SMAD2 (SMAD family member 2)
- PLG (plasminogen)
- AGTR1 (angiotensin II receptor type 1)
- RELA (RELA proto-oncogene, NF-kB subunit)
- AGER (advanced glycosylation end-product specific receptor)
- CXCL1 (C-X-C motif chemokine ligand 1)
- MMP9 (matrix metallopeptidase 9)
- REN (renin)
- FAS (Fas cell surface death receptor)
- PCNA (proliferating cell nuclear antigen)
- APOB (apolipoprotein B)
- AMBP (alpha-1-microglobulin/bikunin precursor)
- FN1 (fibronectin 1)
- TLR4 (toll like receptor 4)
- TGFB1 (transforming growth factor beta 1)
- SMAD3 (SMAD family member 3)
- CYP11B2 (cytochrome P450 family 11 subfamily B member 2)
- ADRB2 (adrenoceptor beta 2)
- NFKB1 (nuclear factor kappa B subunit 1)
- IL6 (interleukin 6)
- MTR (5-methyltetrahydrofolate-homocysteine methyltransferase)
- TIMP1 (TIMP metallopeptidase inhibitor 1)
- EDN1 (endothelin 1)
- BCL2 (BCL2 apoptosis regulator)
